# Jun

Organism: Mus musculus (genes given as human orthologs)
Source: Harmonizome dataset JASPAR Predicted Mouse Transcription Factor Targets 2025
Set type: transcription factor
Association: target gene-transcription factor associations predicted using known transcription factor binding site motifs
Measurement: association by computational motif search

jun proto-oncogene. This gene is the putative transforming gene of avian sarcoma virus 17. It encodes a protein which is highly similar to the viral protein, and which interacts directly with specific target DNA sequences to regulate gene expression. This gene is intronless and is mapped to 1p32-p31, a chromosomal region involved in both translocations and deletions in human malignancies. [provided by RefSeq, Jul 2008] (NCBI Entrez Gene Database, 3725)

Genes (2500):
SPIN2B, PRAMEF7, SYCP3, DEFA6, VN1R5, PRL, ZNF34, FBXW12, IFNA7, AKAP17A, OR5P2, FAM9B, SSX4B, CLCN4, CLDN34, OR4C15, MSANTD5, SLC22A9, EIF1AY, OR2AG2, KLK1, H2AL3, OR8K3, ARHGAP32, KRTAP4-5,
MRGPRX1, ZNF429, S100A9, TRIM5, GZMB, GSDMC, KLRC1, FANCI, KLRB1, SERPINA3, ALYREF, SULT2A1, RNASE3, BCL2A1, OR7E24, NLRP4, OR4B1, RDH16, OR14C36, OR4A16, POTEA, OR5B3, TAS2R14, OR4X2, OR8G5,
SLCO1A2, SERPINA1, STS, CSTA, SPOP, KRTAP10-11, OR5AN1, OAS1, CYP3A5, CCL21, CD209, APOL3, OR2A14, LILRB5, BPIFB2, ADAM20, VN1R4, OR10A3, OR14A2, SERPINB9, LOC107987479, KNG1, HSD3B1, CELA3A, GAL3ST3,
TAS2R10, CD200R1, LPA, PCDHB5, CLEC2D, SATL1, KRTAP4-3, TCP10L, AADACL4, ZNF780A, DYNLT2, ACOT1, MNDA, CDC5L, OR7A17, OR6B3, ZNF845, ABCB8, OR4D10, H2BC13, ANG, SLC22A13, ZNF233, NLRP1, ORM2,
CWC22, SLC30A6, OR10H2, PZP, MICA, CLEC4C, GBP2, OR2T5, OR2A1, PRSS2, OR4F17, CYP4F12, CES2, DNAH7, SPINK9, TAS2R13, KRT33A, CTAG1B, SLC48A1, BPIFB3, SLFN11, SRARP, NLGN4Y, AOC1, SIRPB1,
ERMARD, UGT1A7, OR10AG1, OR6K6, CYP4F8, OR7G2, SLFN12L, AKR1B10, PNMA6F, CLEC4M, RGSL1, TRIM6-TRIM34, H1-8, OR8D1, TPSB2, OR7G1, APOC4, IQCF1, SRXN1, NT5DC3, TINAGL1, CD300LB, LOC112694756, ANO7, SPAM1,
KRTAP4-12, SNCG, TMT1A, SLIT3, PRIMA1, ZNF724, SCAF1, KRTAP13-3, HILPDA, LY6G6F, IDI2, DNAI3, CES1, TAAR8, OR10G3, MPEG1, GSTM1, PRR23B, RBMY1D, DYNLT1, UNC93A, OBP2B, SLC38A1, MS4A14, CD300LF,
CCDC154, MS4A6A, OR51E2, SCG2, OR10AD1, PLA2G2E, LPIN3, CWF19L2, SGK3, LITAFD, RNF113A, SERPINB6, PAPPA2, KLRG1, DKKL1, SEC14L3, TTC39C, AK1, BPIFA2, BPIFC, TGFBR2, OR10K1, SELENOW, ACSL5, MMP1,
NDUFB9, TATDN1, OR9I1, PKMYT1, SACK1H, USP50, CD1D, SLCO6A1, NLRP3, TUBB, ST20-MTHFS, OAS3, DHRS7C, TCL1B, OR10G9, MOCOS, INTU, MMRN2, UXT, CD93, OR2AJ1, DUSP28, ARTN, BPNT1, PLSCR3,
FAM3B, OR4C45, NXF2, GPR3, SHOC1, GLT8D2, CTNND2, AZIN2, PAM16, ALDH3B2, DPH7, KRTAP11-1, TEAD2, TMEM175, GAK, TAFAZZIN, CPSF3, GDNF, ADCY4, GHRHR, NNT, IL11RA, LINC02610, OR52N2, THOC5,
GSDMA, ARHGEF16, ZP3, LDLRAD2, SH2D1B, TEX13D, BPIFA1, HAMP, GKN1, NMNAT2, OVGP1, CCDC28A, TNNI3, PLPPR2, SFTPD, C3, NCAPG2, FLNC, CHORDC1, OR5D3, OR56A3, COPG1, MYH15, PRPS1L1, MRPL13,
ALOX5, LY6L, DMD, ZNF721, NOL6, ADH7, CEACAM19, CRISP3, PANK3, POC1A, SLC13A2, GPR87, OR56B4, FCRL1, OR8I2, XYLT1, H2AP, COMMD4, MCOLN3, CYB5R2, MOK, FSCB, PTH1R, AGXT, GBA1,
PPP4R1, FILIP1, SCN4A, RARG, SMIM40, MAGEA10, NDFIP1, OR51C1, SYNGAP1, PLSCR1, RPL22, RPL14, TTF2, PLK4, OR8H3, PLEKHG4, CABIN1, MPC1L, RBM17, TECPR2, UBE2E3, AKT2, ERICH4, PPP2R2B, KHDC1L,
CELF6, RORA, DAPK3, ENPP7, TMPPE, GLB1, RTP1, COQ8B, CPXM1, HLA-DQB2, SLC68A1, DNMT3B, ERVFRD-1, XRCC3, ZFYVE21, KRT6C, PTPMT1, EMP1, HAVCR1, LGALS3, OR1R1, PABPC4, VILL, CRB3, GPR19,
TSC22D4, TM4SF19, F13B, SMLR1, NUPR1, INSL5, LZTR1, TRPM2, OR1A2, SHBG, HIPK4, ENDOU, ZSCAN21, CALCOCO2, TTC1, SNAPC2, LEPROT, DEFB105B, LYPD3, ADAM12, MROH9, GZMM, KLK10, SERTAD2, TCHHL1,
PLP2, PPP1R2B, SLC1A7, NUB1, C2CD3, DEFB4B, OR2H1, SMIM44, MAB21L4, HSD3B7, UGT1A6, KITLG, BHMT2, DMGDH, JSRP1, ESD, SCD, ZNF775, SEPHS2, XPO6, STON2, SYT12, NRDE2, CCL2, CENPS-CORT,
SERPINB1, STK4, UCHL3, LRIG1, URAD, ZNF839, SPATA31H1, KCNG4, RBM15, IFNAR2, SLCO2B1, CCDC17, NANOS2, ATL3, TMEM204, PLIN4, DUS3L, AGBL2, CUL4B, PARP10, BDKRB1, IL17F, SOAT2, ARL4D, POT1,
MYADM, PRKCG, HEPHL1, MRM2, SFTA2, GET1, GIMAP4, SCIMP, CYTH1, RASSF6, GADL1, FXYD2, ABCB9, TROAP, PMVK, MDK, SENP2, RBM19, NODAL, MORN3, ZNF384, TRMU, LCN9, LZTS3, RIPOR2,
FPR2, SYT14, RTN4, SLC60A2, FZR1, CDK14, MS4A12, EIF2AK4, IRAK1, PSMD4, EMP3, OR7D4, MSMB, NIPAL1, OR2Y1, CFAP90, HHIPL1, OR2W1, FAM111A, UBA7, GSTM3, RPGR, MAGEL2, OR10A2, SNF8,
ASCL3, TRPV3, TEX19, EHF, SYT8, GRIP2, TMEM177, COX8A, TRIM43B, OR8D2, PLA2G5, TRAF7, OR8K1, TAS2R46, SLC2A7, SMIM20, FUT7, MTLN, LNP1, SCPPPQ1, DAB2, ADCK1, CXCL10, TOM1L1, EPHX1,
STPG3, PI16, RDH5, SOCS5, BTBD6, IFI35, PRDX4, RNF19A, SPACDR, NPS, BTK, ANKRD37, PAX1, CCDC160, EFR3A, SND1, MASP2, OCEL1, OR5AU1, PDLIM2, RNF186, TPR, UGT1A3, RBP1, TRHR,
INSC, OLFM3, MYOZ2, CELA1, ANXA10, DYNLT4, SLC35E4, TMEM33, GLYAT, ABHD16B, BOLA2B, ACOT9, ATP6V1B1, SPATA4, REG1B, OR5K3, LMO3, RPS23, ECI1, GSTP1, HIF1A, OR6C75, FGB, PTPN23, LRRC27,
STK32C, OR5D18, NR3C1, TCF20, DCAF8, TMEM132B, POLE2, PFKP, ZNF239, DCHS1, MRPL41, THOC2, KLHL5, EML1, FCGRT, PTAFR, SLC45A1, LOXL4, INIP, MGST3, PPP1R18, SLC12A5, TAFA2, RNF39, SERPINA6,
CCDC62, CCDC68, INKA1, PLAAT1, KICS2, NDUFA2, ATP8B3, ENTPD2, DIDO1, OR2D2, TAC1, PRSS55, DHRS2, PTGDS, LRRC37A2, TLCD4, MTO1, EIF1AX, ITPRID1, PDCD6, EGFL7, SPAG9, IL6R, HAVCR2, LONP1,
TXLNB, NARS1, TANK, DDX56, SSTR2, CINP, RAET1E, HEMGN, SCOC, DSPP, GGT6, FSD1, SREK1IP1, HNF1A, KIF1C-AS1, CCR3, SLC7A8, NPY1R, MPP4, OCIAD2, TCAP, HSPB3, GLIPR1L1, EDN3, SERPINB12,
MMP12, ASH2L, GPX3, SMIM47, SLC15A3, PLEKHA5, CRISP2, CBY3, UCMA, HSD17B2, SELENOP, ZKSCAN7, VWA5A, SACK1G, CNOT6L, KISS1, HRK, SLC6A20, H2AC4, CLEC10A, CALML5, DRC11L, OR5AC2, HOXC11, LCE5A,
TEPSIN, NDUFAF8, TPD52, MGST2, UBE2F, UBE2G1, RHOC, OR51F1, FCMR, EPB42, FIBP, SLC31A2, CORIN, CHAMP1, IL36G, CASP1, ZSCAN25, CLASP1, FBXO15, LAMA2, IFIT1B, B3GALT4, PLEKHB1, COX7A1, AXL,
SERTM2, AGMO, MYC, ISOC2, EN2, UBTFL1, LYG2, EAF1, ERH, LEFTY1, SEPTIN12, NUTF2, NFATC2, UBXN8, SUMO2, CERS1, DDX18, RNF138, MAGOHB, MPZL3, DNAH8, CIMIP1, CD48, SMG5, TMEM79,
OC90, KCNAB3, DHRS7, KCNK18, OR5K4, GLRX5, GALR3, CADM3, VAMP3, FAF2, SELE, AURKAIP1, FCGR2C, COPS3, SLC28A2, BCOR, ZNF385C, CCL27, TBC1D9B, ANO1, BCL10, AUNIP, LIFR, QRSL1, NUCKS1,
TRIM38, PPP4R3C, PTGER1, TCP11X1, SYCP2L, CXCR2, DDI1, GALP, SLTM, TBC1D10C, MTMR14, TIRAP, ATF4, WFDC8, RAP1GAP2, CIDEC, HMOX2, KLK12, FXYD1, KLK6, CDSN, PRKAR1B, OR6S1, GALNT18, LTBP3,
MAOA, PLA2G4D, NXPE3, HAL, CEP85, ZMIZ1, H4C15, GOLGB1, DMAP1, ASTL, NFKBIE, SLC39A10, XPNPEP2, TAB1, SMIM30, RHOBTB1, KCTD11, OR5M11, GFRA4, OTOR, PPME1, HAPLN2, ADGRF4, PCDHA3, ACAA1,
DCTD, PRPH2, OSTN, PTCH2, FBXO34, GRIN3B, ANXA1, OR5AL1, ZNF892, NAV2, POLR3D, NASP, TMEM248, SRI, OR52E6, ASB17, SPRYD7, NHLH2, COX4I2, MYOM3, GPRC6A, HOOK2, NLRP9, MYO7A, TLN1,
CREB3L4, VTI1A, ZDHHC6, SFXN1, CHST15, FIGNL1, CFAP300, AARSD1, SV2C, TMEM179, FKBP5, ANKLE2, SLC20A1, PHF24, AAR2, WDCP, AKAIN1, MADCAM1, FUNDC2, MRPS18A, POFUT2, CLDN4, CLSTN1, IQCK, CYB561,
POMC, CLEC2L, SUCLA2, CLEC1A, GTSF1L, RDH8, UNC45B, VCAM1, RFPL4AL1, ZNF583, PTX3, ACCSL, NNMT, YY1AP1, TAF15, CHD6, DBNDD2, TMEM235, VPS35L, TTPAL, CPLANE2, FAM187A, AFAP1L2, FABP6, S100A14,
PPP1R1B, CLCA1, LMBR1, METTL6, RRAD, GABRR1, TMEM35B, GRK1, NT5M, FAM90A19, CLEC4F, MYO6, RHBG, TAS1R1, CDH15, KMT5B, SLC9A7, ERICH6B, SMIM33, GRAMD1A, CYP2F1, SPACA9, CDK2AP1, SMUG1, LKAAEAR1,
MYBPH, CATSPERE, ATG4D, EPHA10, LTF, CARNS1, UBA3, GRPEL2, CIRBP, CD164L2, PLPP6, DEFB132, UBA2, A2M, CHI3L1, ASPRV1, PCDHB16, LIX1L, KAT5, CSF1R, GLB1L3, TTC5, CTC1, CLEC12A, SLC17A4,
SLC22A12, PACSIN1, YIPF7, MOCS2, HCFC1R1, THOC6, CRYBA2, LIPM, ALAS1, FRMD8, TOR4A, RPGRIP1, PVALB, GPR153, PCK1, SYSRN, SLC43A1, DAPP1, KCTD16, LRRIQ1, TEX51, GPR142, TMEM231, SFTPA2, MCUB,
GNPNAT1, NOMO3, GML, ENTHD1, CHIA, NLRP2, POU1F1, HPCAL4, SPINT4, INPP5E, FBXO43, PLCXD2, OR2L13, TMF1, HSD17B14, HACL2, NFATC1, SP8, PRKX, GNE, SUCO, OR4E1, ARMC12, RPS14, PRR14,
NAT8, ZBTB12, PRSS51, PLEKHG5, PECAM1, EIF2B4, RPL29, PROP1, PI4KB, PTDSS2, C5AR2, MIPEP, CAMK4, CEP295, PICALM, KY, PPEF2, RIPK3, SRP9, KRT5, WTAP, MUC3B, MTCH1, PLCB2, NIM1K,
TBX2, RAB4A-AS1, PSORS1C2, MEI1, GMPPA, MAPK1, IL1R1, SPARC, OR8B12, TELO2, LAPTM5, NKRF, P4HA3, TCEA2, MILR1, SYCE2, GPS2, SCNN1G, PRKCSH, CCDC188, PLEKHM1, SEC14L2, TGFB3, ALDOB, SMOX,
BCAM, OXCT2, SCYL2, PAX6, TMEM52B, ODAD3, OR51G1, POU2F3, RNF5, GNB3, SBK1, RXFP4, SREBF2, CCM2, GREM2, THRA, OR2AP1, PDE4C, ATP2C2, ENTPD4, MOCS1, CYP4F22, DLC1, ADGRA1, G6PC1,
METAP1, MRPS5, ZNF2, GPNMB, CNKSR1, KRTAP5-2, FAM167A, GATA4, PCSK6, PLAGL1, OR11H4, GFPT2, TLR9, DLK2, RMDN2, MAGEB18, STX11, OR5AP2, ZIK1, NCAPG, SPAG11A, CAPN8, SOX9, TBK1, FAM133B,
KRTAP13-2, RMC1, TMPRSS5, CSRNP3, EVC2, BRDT, TRIM28, ACER3, ATP10A, IFT22, TGM2, OGA, MT4, ZNF688, EVI5, GIGYF1, DNAJC25, CYP2S1, PDHB, OR52L1, LAMC2, TMEM270, DSC3, TNFSF13, DENR,
ALDH1A1, DEF6, ERLIN1, TNFRSF10D, POLR1B, ITGAX, JPH3, OR51T1, DIRAS1, ZFR2, EIF3J, ZNF516, LIN37, VGF, TMCO4, CIB4, PDE1C, TNP2, OR10P1, CHAC1, CTAGE9, FAM25G, FPGT-TNNI3K, KLC1, STPG4,
MMP7, OR4C16, NFRKB, PTH2R, SH3YL1, NDUFAB1, LIF, MAPK9, SNRK, CD7, KLF9, PIP5KL1, TMEM125, NFILZ, RREB1, PRDX1, DHRS1, DNAAF3, NOP9, DENND1B, APOL6, ARHGAP40, OLFML1, TSPAN3, RIC8B,
SH2D3C, USP32, OR5P3, LY9, SYPL1, IL22RA1, SUB1, OR1N2, PNPT1, CSF3, CLEC7A, OIT3, SOX7, HEY2, UBQLN1, BPIFB6, SERPINB3, FGF13, BBS12, UTS2, OR8U3, UTP14C, SMCR8, CUBN, ACADVL,
PSKH1, FERRY3, LAPTM4A, OR6K2, NOX4, DNAH17, BTBD10, SLC17A3, STARD10, ANTXRL, LRRC51, NLRP2B, KIAA1210, ATP5MGL, ODAM, CASP12, DESI2, LIAT1, ST6GALNAC6, PCMTD2, SPINK6, MRPS2, SLC5A4, RSAD1, CLCNKA,
UBQLNL, LRTM1, CYRIA, TAAR1, OR52I1, TNFRSF8, FAM120A, ADRM1, ALG8, PLAUR, HGH1, GLRX, FXYD4, CYP1A1, CNRIP1, LONRF2, HSP90AB1, PLA2G10, ARL9, AGFG1, KDM4A, GAL3ST1, KCNIP4, PPP1R14B, C1QTNF1,
TGIF1, CTTN, DERL3, CD24, LRRD1, PMCH, TM4SF1, GPR161, CREB3L3, FRMPD4, PPIP5K1, ALKBH6, KRT19, ZNF385B, UPP1, SMCO4, CCL4L2, PI15, DEDD2, ASB4, CCR5, SGSM3, RPL36AL, AP3M1, FDCSP,
ZBTB38, TSSK1B, HSBP1L1, CD320, NR2C2AP, TMEM150A, VPS33A, ARL14EP, ITPRIPL1, RAP2A, UCN2, GABRP, CCDC90B, CDH9, DDX39A, NANOS1, TJP2, CKS1B, MYL6B, LYNX1, CBLN1, HGD, GET3, NPR2, LPAR2,
UTP23, SIX5, MMP25, PLPP1, FCER2, CCDC27, LIPN, SLC7A1, STC1, MRPS18B, PPP1R10, SEPSECS, BANF2, HUS1, TRPC5, ZNF561, RAMAC, SERPINE2, ABCD4, SLC9A9, TTC6, RSU1, STRC, DBX2, NDUFV1,
IPO5, ARHGEF10L, HSF2, HINT3, CBX1, SNX7, PRR5, XAF1, SFTPB, ZNF771, REXO2, BBS7, NCKAP1, ATG9B, USP29, NUDT11, ERMAP, MINPP1, ERCC1, IRAG2, BDP1, TBCE, LIPF, PLEKHN1, EIF4A3,
STK26, DEGS1, ERCC6L, IL36B, XIRP2, CSNK1G3, NUP98, PGAP2, MYH1, RHOQ, TYR, TPBG, TRIM54, KIAA0319, CHRNE, PRM3, STK40, RCAN1, ZNF526, EGFLAM, ACTR1B, SPMIP4, PPBP, TPD52L3, GOLT1A,
AKR1C1, CSPG5, CALCA, TMEM116, DCUN1D4, SRGAP2, OSGIN2, CCDC117, PLPPR3, DPM3, TSLIG3B, NPAS1, GRXCR1, GPR65, EWSR1, KRT10, PCDHGA4, ARMC6, AARS1, DEFB113, CYLC2, PCOLCE2, COQ4, GXYLT1, AKTIP,
APLF, DGAT2, RNF19B, TRIQK, CDPF1, TMC6, TMC8, CCL8, TMEM278, APEX1, OSGEP, PEX26, CPA5, AMTN, PVR, TMEM273, CYP26B1, TSPAN31, FMO1, TRIM26, VSTM2B, EIF2S1, DOT1L, CLEC1B, DCAF12L2,
CD300LG, PRDX5, PPP1R27, TMEM17, TP53INP1, AP3B2, CFAP92, FBXO17, GJB1, GCSAM, IFI44, HOPX, ZPBP2, EHHADH, ASPG, NCAN, POLR2J3, MTARC2, HSD17B4, CXCL3, PCSK9, ANXA3, GSX2, VWA1, DPEP1,
CYTL1, HMX3, ATP6V1E1, TAF2, GAST, TMEM45A, ZC3H12A, KRT39, IBTK, MRPL20, NCBP3, TMX1, OR4C46, TEX55, ZNF512, SERPINB5, BMP10, NMNAT3, IL6, CRYGS, MTDH, CAPZA1, PSMC6, PLIN1, FAM180A,
DUSP19, PON3, OR5W2, CCL28, AGXT2, CIROZ, SNX12, NME4, COL15A1, NME1, TMX2, ABCB5, AADAC, MDC1, PROCR, SLC27A2, HMGA1, PRSS53, FCRLB, CPSF6, PPY, PPP1R8, SIL1, FAN1, PATE1,
WDR49, WASF2, RERG, OR5H15, GNPDA1, GRAMD4, TRMT2A, RANBP1, SOD3, ZC3HC1, CYBRD1, CABCOCO1, ERLN, KRT77, AGA-DT, TMEM210, DDIT3, CDH18, GTPBP2, NHSL3, MYDGF, AP1G1, TOR1AIP2, RTN3, MYH7B,
LRRC4C, CD8B2, CNTF, ZNF605, DNASE2, FNBP4, ODAPH, MAGEB2, GARIN5B, SSU72, FAM187B, AFG2B, CTXND1, SPATS1, MYH14, TMEM54, RDH13, CCDC182, XRN2, ZNF226, RTN4IP1, RGS20, TDRD7, DUX4, DYRK4,
FSCN2, PKD1, CD5, F11R, OTOS, RCBTB2, PKM, TCAF2, ARRB2, NRDC, YIPF1, ZG16B, SEH1L, TMEM156, CNOT12, SUSD5, SLC9A8, EHD2, NRARP, GIMAP1, CHIT1, GRB7, TPD52L2, PCDHA4, MORC2,
ASIC5, PLEKHG3, LRRC26, OR51B4, MIOS, AGTPBP1, ZNF395, CPED1, SPINK13, DNMT3L, POLR2C, ARSA, GNAO1, PKN3, ADAM29, AP5B1, TRIM7, IL1A, CUEDC2, P2RY14, NGB, ANXA9, SUMF2, PSMC3IP, HFE,
RETN, ACBD7, SLC26A1, MRPS31, SDR42E2, SSB, DUSP22, ZBTB43, CAPNS1, ST3GAL4, MOB1B, GABARAPL1, MYO3A, TMEM221, NSFL1C, TARM1, GJA1, TMEM63C, EFCC1, TGIF2LY, AMBN, ZAN, SGMS2, MCCC1, SYTL1,
DMTF1, OCRL, ANP32E, OR51B6, MRPL4, PLD4, SDCBP2, RHOJ, CCR6, SH3RF2, RIN1, DDB1, YIPF6, SH2D4B, GTF2H4, PTCRA, SP140, SAMD11, MTBP, GFRA1, OR2C1, UBE2V2, TSPEAR, POLR1E, GABRA6,
TRIM32, DAB2IP, CP, CDC42SE2, RAG1, IFTAP, OR4X1, DRC3, ACSBG2, AHI1, DPEP2, OR5J2, LPCAT1, PCGF3, FKBP15, SLC31A1, RNASE12, AGK, MMP27, GBP4, RNF207, CD163L1, TRIM16, SLC41A3, B3GAT2,
CCDC92B, TEN1, STIP1, CDH17, SASS6, SH3RF1, SCML4, ANTKMT, PHKA2, ASS1, BCAT1, ZNF248, PLP1, TRAPPC3, DDX59, SULF1, KCNK10, TCEANC, NPPA, FAM13C, SLC36A3, ZFYVE26, RAB17, RELT, BLTP1,
CCR7, CYTH4, DZIP1L, NLRC4, ARL6IP4, CACNG1, CYP4F2, RASSF1, SECTM1, RNASEH2B, TMED5, KPRP, NOP56, P2RY1, OR3A1, SLC44A5, CENPT, ARHGEF2, SLC4A10, NXPE4, CXADR, PPP2R1B, WASHC5, GDPD4, CCDC175,
TNR, TAL2, APOM, FGL1, ACOT4, ZC2HC1B, OR10C1, CCL7, SCGB3A1, SLPI, APOBR, CDK15, ITGB4, HSPBAP1, ID1, WDTC1, OR8B8, GAS2L2, SHCBP1L, APOBEC2, RNASEH1, DSG1, GZF1, KLHL31, MPPED2,
CTSF, GTF3C6, EYA2, NECTIN3, FARSB, VWCE, ORMDL2, TMEM106A, UFM1, RGS7, DUSP21, BLVRB, MSS51, OR51S1, LRTM3, HOOK3, SCNN1B, LACTB2, CAPN2, CNBD1, FOXR2, EGFL6, PRPF18, EVA1C, ABLIM1,
PPP6R2, CIBAR2, GJC2, MIIP, SORCS3, KCNJ15, GUCY2C, ACTL10, DNASE2B, CELA2A, IL36A, RGS14, TAS2R16, GPR15LG, PSTK, DUS4L, DGCR2, TSSK2, LSP1, TAS2R1, H1-1, IGHMBP2, MRPL21, PRSS27, POLG2,
ANKRD55, COX5B, HS6ST2, POFUT4, FOXI1, KRT80, PNMA8B, SOS1, TRAPPC5, SLCO4C1, NFYC, PBLD, ZNF407, EXOG, SNAPIN, MS4A4E, LGALS12, SLFNL1, ACKR2, ERCC6, NARS2, OR5A2, ACBD5, GNA15, DGUOK,
SFT2D1, COX7B2, GPN1, RNFT2, SYNGR2, MYRIP, APOBEC4, STMN4, PUM2, FMO4, FBLN5, CRYBA1, INSR, DPAGT1, FAM217A, TSPAN2, TNIP1, SENP1, MS4A15, ADGRA2, CIMIP2C, OR52B2, PGLS, IL13, EFNB3,
SYF2, MPHOSPH8, GRM3, OR51A7, ST6GALNAC1, SDSL, HM13, COL2A1, MRPL18, MUC16, ZNF382, AGBL4, ETNK1, CES4A, MUC20, TPTE, DCAF1, FRRS1L, ATP11C, EOLA2, MFSD2A, GPT, DPP3, OTOG, CAPN13,
A3GALT2, MAP4K2, SMIM32, CFH, POU3F2, CA6, SOX8, USP47, ZNF672, MANBAL, ACD, PAG1, SLC34A2, TAGAP, CCND3, SLC7A11, GPRC5D, ATP13A2, TEX22, SLC25A17, HEBP2, FKBP6, GLO1, DYTN, ZP2,
RNLS, OR4K1, KLC3, TSPAN17, N4BP2L1, PLA2G1B, NRXN3, EPHX4, TNNT2, AACS, SF3A3, LRRC9, IP6K2, KMT5A, NADSYN1, MEPE, PNOC, PRR14L, ALDH1L2, GPATCH2L, ANPEP, TMEM128, RNF215, DUSP8, FOLR2,
SLC4A1AP, OR52D1, OR10Q1, HCRTR1, PGLYRP3, ANO2, BDNF, HSD17B11, TMEM213, XPNPEP1, PPM1D, TADA3, RANGRF, TET1, TTC16, PTRH1, DOCK2, ZNF45, DNAJC4, KLHL20, OR4C12, CDC34, CFAP161, ELP5, CLDND2,
KRT26, RPS15A, SGPP2, SNUPN, TMEM144, SEPTIN9, XIAP, MSANTD2, LUC7L3, MTCH2, CDCA8, TBCEL, LYRM7, MRTO4, UBR4, EMC1, ALDH3A2, LIPI, LIN9, VPS16, UBASH3B, WDR33, DNAJB12, CRACR2B, CARD9,
WDR35, PCDHB4, ANO8, APOA2, CUL5, BRD7, PNRC1, GALNS, TRAPPC2L, CRISPLD2, SESN1, CEP57L1, RAB3C, USP39, RRAS, ERC1, LGALS3BP, KRT20, ATP5PO, GNAT2, FYRD1, KDM4C, DHX8, PDLIM4, MRI1,
NFKB2, OR51D1, PRKAB2, ARHGAP1, ANKRD24, MAP2K3, FBLN7, MCTP2, DNAH12, B3GNT6, MSR1, TFDP2, DNM2, ANKMY1, SLCO2A1, HMCES, HLA-DOA, HPRT1, CDC14A, MARS2, MMACHC, RAB18, SBDS, EMILIN2, IGBP1,
SPNS1, NR4A3, FAAP24, BGN, OR52M1, PPP1R11, ZCCHC12, ARC, SOCS3, INSL6, CA3, RPS6KC1, SMIM35, BBS1, IGSF10, CACFD1, S100A3, MAN2B1, CAPN3, IP6K1, KLHDC8B, VPS18, MBD4, TAF9, HEMK1,
GPR173, F12, NR1I2, ZBTB3, SDR42E1, POMGNT2, PLAC8, CACNA1D, MUC5B, GPR146, POLR1A, VAV3, ADCK5, AK8, COX20, APLNR, IRGC, TCF7, CYCS, ACOXL, KLK5, ALOXE3, UQCRFS1, NUP35, DDX24,
CLDN15, H2AB2, TEX11, IKBKE, CENPP, SEMA7A, KYNU, CNOT8, USP2, TMC5, ADCYAP1, FAM107A, CRABP2, CHRNG, RNF183, SUN3, VSIG2, SLC25A46, TYSND1, SLC24A4, ABCF3, NLRX1, DOC2A, MICALL2, NAGK,
CRYM, TMEFF2, TNFAIP3, MCEMP1, TIMM13, FAM186A, DPPA5, NKX2-8, IL9, PIKFYVE, MFSD12, BLMH, TNFAIP6, SPACA7, NCR1, CDK19, CLCF1, DEPDC1B, NRIP2, FSD1L, KLHL12, MGAM2, SMIM23, RAB37, NICN1,
CER1, MPP3, FGL2, PNPLA3, TRIM15, SCYL3, MSLN, AGTR1, CDHR5, ZNF641, NCOA3, PDE6B, TBC1D24, TREM1, SIGLEC9, PLBD2, WDR38, MORF4L1, SSTR5, RTL9, NHEJ1, CSDC2, CACUL1, COX5A, CRYGN,
VTCN1, RPL22L1, MRC2, UTP11, NUP210L, TMPO, HTR5A, NAP1L2, MARK1, TNFSF13B, OR52E5, FAM135B, GSG1, RPS6KL1, OLA1, TSPAN32, RPS20, GAS7, CD207, LRFN3, PITRM1, NFE2, LENG8, URI1, UBL3,
PLVAP, SPATA17, UTS2B, TPPP2, PRKAB1, NUP62, RFX3, ERI3, HCN2, KCNE1, PDRG1, CD84, AQR, GCA, CXCR1, ELMOD3, RETSAT, CCDC57, TOMM70, SEMA4C, SLC39A13, TBX22, XKR8, CRYBA4, EIF1,
RDX, KCNH8, PDIA6, ARHGAP25, PTBP1, HINT1, RNF133, HGSNAT, TCF7L2, HRCT1, ANTXR2, DTD2, SSPN, HLA-DMB, CFC1B, SERHL2, TMEM205, CCDC159, FBXL2, CAPRIN2, MTX3, MATK, NUDT19, GEMIN8, SPATA32,
TDRP, ZFP36L1, ZSWIM4, GORAB, EDEM2, TENM4, MORC1, FAM174C, SAA4, STAT6, DCDC2B, SLC5A9, SLC8A2, CPSF4L, USP30, TWNK, MAP2K6, E2F2, PER2, PSMA1, FAM174B, CEP164, LAD1, ACAD10, IQSEC2,
EPHX2, KLRK1, AHCY, MYO7B, USP48, MVP, FLG, DNAH6, GABRE, PLCXD1, GPAM, RBM47, TXK, DDR2, PCDHGC5, GREB1, MTCL3, PTPRR, RIT2, SLC35F6, PTRHD1, CREBZF, MRPL30, FYCO1, RAB33B,
EPRS1, BTBD19, FMNL3, SULT1C4, SACK1D, MUC17, BCL7B, AWAT1, TAFA4, LGMN, ADRB3, OIP5, NUSAP1, MRPS25, NELFE, SKIC2, MSRB3, VPS72, OR5B12, CDCA3, PLPP7, SYNC, SEMA6C, GUCY2F, CLCN6,
MTHFR, SPTBN4, ACTR10, MSRB1, TMBIM1, HPGD, RPF2, BMPR1B, ZNF160, HHIPL2, SIGLECL1, MORC4, CSNK1A1, SLC25A19, CPNE6, TTR, ULK1, EZH1, GPKOW, NUDT5, CDC123, CIMIP2B, PLD3, TTC23L, SYNE3,
ARK2N, CD5L, PDE3B, TULP1, FREM3, CCDC28B, SAP18, WNT7B, PSMA7, CNBP, ERP27, SPIC, FGD4, MAX, EVI2B, CHD8, CFAP68, SNX17, ZC3H8, NUP93, RAB44, MTX2, WSCD2, SLC4A9, ARFGAP1,
EXOC3L4, DUOXA1, MROH7, IL2, FASTK, DHX34, FOSL1, CNOT7, TOM1L2, USP7, ATF3, PRKAR1A, ALDH6A1, LIN52, TRIM37, SIM1, GSR, RPS6KB2, E4F1, PGP, GATA1, IL9R, OR4C6, CEP162, ZNF706,
FNDC11, HOXC8, VDAC1, TUBA4A, SLC25A23, GPR149, CALML4, NRGN, SLC8A1, PLEKHB2, RFXANK, LRRC73, RUNDC3B, ZMYM1, NAALAD2, EXOSC4, EQTN, CDK5RAP1, SUCLG1, PRR22, NOD1, GNAT1, SMIM38, AGAP2, UNG,
ANKRD33, OR9K2, USP20, ITGAL, IRF2BP1, PHKG1, GATAD1, CCNI, CNGA1, EBPL, TMEM52, DCLRE1B, MFF, FBXO40, PHGDH, ZNF831, ELOVL2, NUDCD2, DENND2A, GARIN1A, SLC22A16, ATG5, TGIF2, G6PC2, AKNA,
AAMP, PNKD, BAALC, PLA2G6, HNRNPL, GLRX3, RNF7, C1QTNF5, ALPK1, TNIP2, PLIN2, POU2AF2, HSP90B1, ANAPC7, SLC25A41, TRIM69, HENMT1, FA2H, GALNTL5, ABT1, RLIG1, ERN1, ZCWPW2, VBP1, AHR,
CDC42EP2, GPA33, FAM184B, MAEL, KHNYN, TMEM260, PIK3C2B, CATSPER3, OSCP1, LRRC74A, ANGEL1, NUCB1, CCDC42, NUP155, CYP8B1, GRK3, IRF7, CTSZ, KPNA7, ARPC1A, CYP2A7, AP1M2, TOGARAM2, PALM3, MIDN,
CCDC174, ZMYND10, PROKR2, RBPJ, GCLC, DYNLT2B, SUZ12, ATOSB, HOXC4, IFNL2, MTG2, SULT2B1, GDF15, ALKAL1, ITM2A, MMAB, CALY, GPRIN2, APOA1, FGF21, SMIM19, SCP2D1, SLC20A2, ATP13A3, IGFBPL1,
PLIN3, TSLIG3A, PIK3IP1, FLVCR1, CXCR5, UBE2S, NEIL3, PKN1, GNRH1, HEATR3, PLCB4, PAFAH2, SLC30A8, FAM222B, KMT2D, MRLN, DDX59-AS1, ANGPTL7, PGAM2, LHCGR, NEURL3, ABCA8, STRA6, GAMT, CLPSL2,
KRT84, XRN1, OR8G3, MMP11, CCDC81, CDC7, NHLRC1, TBC1D17, AKT1S1, RBM18, LRTM2, EBI3, LRRC71, RSKR, KPTN, STIL, EFNA2, CSRNP1, RCE1, DUSP13A, ITIH4, ACTA1, CCDC91, FBXO46, CYP27B1

Link: https://ncbi.nlm.nih.gov/gene/16476
